# terminal filament cell

Organism: Drosophila melanogaster
Source: Alliance of Genome Resources curated wild-type expression

Somatic cell of the anterior part of the terminal filament that does not contact the germline stem cells.

Genes expressed here (8):
- bab1 (bric a brac 1): (adult stage, in situ reporter) PMID:25680813
- en (engrailed): (third instar larval stage, immunohistochemistry) PMID:25958090; (oogenesis, immunohistochemistry) PMID:22509132
- hh (hedgehog): (oogenesis, immunohistochemistry) PMID:22509132
- htl (heartless): (prepupal stage P1, in situ reporter) PMID:29615466
- Lmx1a (LIM homeobox transcription factor 1 alpha): (prepupal stage P1, in situ reporter) PMID:29615466
- ptc (patched): (adult stage, in situ reporter) PMID:25680813
- stumps (stumps): (third instar larval stage, immunohistochemistry) PMID:25958090
- ths (thisbe): (wandering third instar larval stage, in situ reporter) PMID:29615466; (third instar larval stage, RNA in situ) PMID:25958090; 1 more

Identifier: FBbt:00048288
Synonyms: tf cell
Parent terms: is a somatic cell of ovariole; part of terminal filament
